# KRTAP9-8

Organism: Homo sapiens
Source: miEAA, miRTarBase mature

microRNAs (1):
hsa-miR-335-5p
